UGT1A5 (Homo sapiens): relations recorded in curated interaction databases

UGT1A5 interacts with ADAMTS2 (BioGRID) [PMID 33961781]; ARL10 (BioGRID) [PMID 33961781]; BTN2A2 (BioGRID) [PMID 33961781]; CANX (BioGRID) [PMID 33961781]; DHFR2 (BioGRID) [PMID 33961781]; DIPK1A (BioGRID) [PMID 33961781]; DNAJC19 (BioGRID) [PMID 33961781]; ESYT1 (BioGRID) [PMID 33961781]; GLB1L2 (BioGRID) [PMID 33961781]; LAPTM4A (BioGRID) [PMID 33961781]; NMU (BioGRID) [PMID 33961781]; PRXL2A (BioGRID) [PMID 33961781]; UGT1A3 (BioGRID) [PMID 33961781].